Organism: Rattus norvegicus
Source: miEAA, miRWalk GO mature

microRNAs (2):
rno-miR-31a-5p, rno-miR-34a-5p

microRNA set: GO0090090 negative regulation of canonical wnt receptor signaling pathway
